# COMPOUND 36 [PMID: 21958547]

Organism: Homo sapiens
Source: DGIdb

Targets (4):
- BTK (Bruton tyrosine kinase): inhibitor; GuideToPharmacology
- LCK (LCK proto-oncogene, Src family tyrosine kinase): inhibitor; GuideToPharmacology
- LYN (LYN proto-oncogene, Src family tyrosine kinase): inhibitor; GuideToPharmacology
- SRC (SRC proto-oncogene, non-receptor tyrosine kinase): inhibitor; GuideToPharmacology
